# lymphoid lineage cell migration into thymus (GO:0097535)

Organism: Homo sapiens
Source: miEAA, GO Annotations indirect mature

microRNAs (50):
hsa-miR-1224-3p, hsa-miR-128-3p, hsa-miR-1285-3p, hsa-miR-137-3p, hsa-miR-1470, hsa-miR-150-5p, hsa-miR-16-5p, hsa-miR-183-5p, hsa-miR-186-5p, hsa-miR-203a-3p, hsa-miR-2116-3p, hsa-miR-218-5p, hsa-miR-2276-3p, hsa-miR-25-3p, hsa-miR-26b-5p, hsa-miR-3119, hsa-miR-3187-5p, hsa-miR-32-5p, hsa-miR-326, hsa-miR-330-3p, hsa-miR-330-5p, hsa-miR-363-3p, hsa-miR-367-3p, hsa-miR-378g, hsa-miR-3926,
hsa-miR-3938, hsa-miR-4311, hsa-miR-4486, hsa-miR-4640-5p, hsa-miR-4667-3p, hsa-miR-4713-5p, hsa-miR-4726-5p, hsa-miR-4772-3p, hsa-miR-5189-5p, hsa-miR-518a-5p, hsa-miR-527, hsa-miR-532-3p, hsa-miR-544a, hsa-miR-552-5p, hsa-miR-612, hsa-miR-642a-5p, hsa-miR-6508-3p, hsa-miR-6738-3p, hsa-miR-6832-3p, hsa-miR-6860, hsa-miR-8066, hsa-miR-8070, hsa-miR-92a-3p, hsa-miR-92b-3p, hsa-miR-944
